GO term: nucleokinesis involved in cell motility in cerebral cortex radial glia guided migration
Species: Homo sapiens
Database: Gene Ontology annotations
Description: The microtubule-mediated movement of the nucleus that is required for the movement of cells along radial glial fibers as a component of the process of cerebral cortex glial-mediated radial cell migration.
Identifier: GO:0021817
Synonyms: nucleokinesis involved in cell locomotion in cerebral cortex glial-mediated radial migration
Parent terms: is a nuclear migration along microtubule; part of modulation of microtubule cytoskeleton involved in cerebral cortex radial glia guided migration
Aspect: biological process
Evidence codes: IEA electronic annotation

Genes annotated directly (2):
- SUN1 (Sad1 and UNC84 domain containing 1): involved in, IEA
- SUN2 (Sad1 and UNC84 domain containing 2): involved in, IEA
